Organism: Homo sapiens
Source: Gene Ontology annotations
Aspect: biological process
Evidence codes: IBA biological aspect of ancestor; IDA direct assay; IEA electronic annotation

Genes annotated directly (8):
- AKR1C1 (aldo-keto reductase family 1 member C1): involved in, IDA PMID:21232532; IBA
- AKR1C2 (aldo-keto reductase family 1 member C2): involved in, IDA PMID:21232532; IBA
- AKR1C3 (aldo-keto reductase family 1 member C3): involved in, IDA PMID:21232532; IBA
- AKR1C4 (aldo-keto reductase family 1 member C4): involved in, IBA
- CYP17A1 (cytochrome P450 family 17 subfamily A member 1): involved in, IDA PMID:22266943; IBA
- CYP46A1 (cytochrome P450 family 46 subfamily A member 1): involved in, IDA PMID:14640697
- DHRS9 (dehydrogenase/reductase 9): involved in, IDA PMID:11294878
- SRD5A1 (steroid 5 alpha-reductase 1): involved in, IEA

Further genes annotated to more specific terms (4):
- FSHB (follicle stimulating hormone subunit beta)
- HSD3B1 (hydroxy-delta-5-steroid dehydrogenase, 3 beta- and steroid delta-isomerase 1)
- LHB (luteinizing hormone subunit beta)
- SCP2 (sterol carrier protein 2)

GO term: progesterone metabolic process
The chemical reactions and pathways involving progesterone, a steroid hormone produced in the ovary which prepares and maintains the uterus for pregnancy. Also found in plants.
Identifier: GO:0042448
Synonyms: progesterone metabolism
Parent terms: is a C21-steroid hormone metabolic process; is a ketone metabolic process; is a olefinic compound metabolic process
Child terms with annotated genes: progesterone biosynthetic process (4)
